Pelizaeus-Merzbacher disease
Xenopus laevis, Alliance of Genome Resources disease annotations

A hypomyelinating leukodystrophy characterized by impaired myelin formation, nystagmus, spastic quadriplegia, ataxia, and developmental delay that has material basis in mutation in the PLP1 gene on chromosome Xq22.

Identifier: DOID:3210
Synonyms: Cockayne Pelizaeus Merzbacher Disease; diffuse familial brain sclerosis; HLD1; hypomyelinating leukodystrophy 1; PMD; sudanophilic leukodystrophy
Parent terms: is a hypomyelinating leukodystrophy; is a X-linked recessive disease
Evidence codes: IEA electronic annotation

Associated genes (2):
- plp1.L (proteolipid protein 1 L homeolog): implicated via orthology, IEA based on PLP1 (Hsa)
- plp1.S (proteolipid protein 1 S homeolog): implicated via orthology, IEA based on PLP1 (Hsa)
